# tRNA-splicing ligase complex

Organism: Drosophila melanogaster
Source: Gene Ontology annotations
Aspect: cellular component
Evidence codes: IBA biological aspect of ancestor; IEA electronic annotation; ISS sequence or structural similarity

A protein complex that catalyzes the ligation of cleaved pre-tRNAs by directly joining spliced tRNA halves to mature-sized tRNAs by incorporating the precursor-derived splice junction phosphate into the mature tRNA as a canonical 3',5'-phosphodiester.

Genes annotated directly (5):
- Archease (archease): part of, ISS; IBA
- CG31249 (uncharacterized protein): part of, IBA
- CG5913 (uncharacterized protein): part of, IBA
- Ddx1 (Dead-box-1): part of, ISS
- RtcB (RtcB RNA ligase): part of, IEA; IBA

Identifier: GO:0072669
Synonyms: tRNA splicing ligase complex
Parent terms: is a intracellular protein-containing complex; is a catalytic complex
